Phenotype: cell cycle passage through START: normal
Species: Saccharomyces cerevisiae S288C
Database: Saccharomyces Genome Database phenotype annotations
Description: Passage of cells through cell cycle control point or checkpoint located late in the G1 phase of the mitotic cell cycle just prior to S phase entry; passage through START results in commits cells to progression through the entire cell cycle.

Genes whose perturbation gives this phenotype (1):
- CDC28 (cyclin-dependent serine/threonine-protein kinase CDC28): conditional, classical genetics PMID:7045699
